Organism: Homo sapiens
Source: Gene Ontology annotations
Aspect: biological process
Evidence codes: IEA electronic annotation

Genes annotated directly (2):
- HPCA (hippocalcin): involved in, IEA
- SRR (serine racemase): involved in, IEA

GO term: response to ketamine
Any process that results in a change in state or activity of a cell or an organism (in terms of movement, secretion, enzyme production, gene expression, etc.) as a result of a ketamine stimulus.
Identifier: GO:1901986
Parent terms: is a response to ketone; is a response to nitrogen compound
